# ZNF24 (zinc finger protein 24)

Organism: Homo sapiens
Source: ChEA3 tissue library, lymphatic
Content: genes co-expressed with the factor in samples of this tissue

Co-expressed genes (300):
ZBTB6, TLK1, KDM7A, GPBP1L1, RHOT1, TRIM32, ZNF92, CNOT6, ZNF284, PIK3CB, ZNF681, CEP192, HSF5, CD84, KCTD18, RBAK, RPL7AP10, REV1, PAPOLG, SIRT1, ZNF180, USP7, TTC3P1, ZNF85, ANKRD46,
OR7E128P, RP5-1022E24.6, DPP8, SDE2, DDX6, ZNF175, LHX4, NECAP1, VEZF1, AP1S3, BRD7, CLEC9A, HNRNPRP1, TRAV13-2, CCDC62, SLC39A6, HEATR6, PSMD10P1, MGAT4EP, DHX9, BCLAF1P2, RP11-573M3.3, SNRPGP4, RP11-438J1.1, VRTN,
SH3KBP1, IGSF9B, ZNF416, PSEN1, IREB2, IGKV1D-27, TUBB4BP2, PTH2R, NONOP2, KRT8P34, PRMT8, CCT6B, ZMYM6, NEU3, ELP2, ZNF562, RP11-383F6.1, ZNF33B, ARFGEF2, UTP25, BNIP3P27, PPM1D, TRAV8-6, POU5F1P6, RPRD1A,
CCDC77, AK3P3, USP37, RBBP8P1, EBAG9P1, RP11-30L15.4, CTC-493P15.2, SMARCC1, CLDN20, ZFP69B, ENPP7P8, RP11-212D19.5, IGKV1D-16, SYNRG, EPM2AIP1, NDUFB8P2, PIWIL2, RP5-1073F15.1, CEP120, MYSM1, CHST10, OR10AE1P, AANAT, ZBTB21, AP000662.9,
MIPEPP1, AC008746.5, KLF3P1, RP4-673D20.5, NSD3, AC006195.2, CTBP2P6, SDHDP2, RP11-544M22.3, MKI67P1, NDUFA8P1, RPS4XP14, AC016894.1, CYCSP32, RP11-883G10.1, EIF2S2P5, RPL26P35, C10orf95, RP11-142L1.3, MTNR1B, RP11-417N10.5, MYL12BP2, AP001258.5, TRAJ30, RP11-109M19.4,
CTB-10G5.1, HMGN1P36, CTBP2P4, AC062016.2, GH1, RP11-684B2.3, RP11-588L15.1, DCT, RP4-631H13.6, EIF4A2P2, RP11-829H16.5, RP11-378G13.2, NFYA, TBCK, TBX4, RP1-223H12.5, CTD-2262B20.1, BBIP1, RPS3P2, IFNA5, SLC7A6OS, CTD-2623N2.3, TRAJ17, DYRK1A, ARHGAP19-SLIT1,
RP11-491H9.4, ZIK1, FAM221B, LTV1P1, NUBP1, TRAJ4, RP11-708L7.9, UPF3AP3, UBR1, PXT1, AC013267.1, RP11-807E13.2, RP11-300D11.3, CTDSPL2, ZNF365, STX8P1, UBE2CP2, NUCLEOLINP1, CTC-512J12.7, RAB7B, RPS15AP10, ART1, CYCSP55, RPL34P6, SLC18A1,
ZNF519P4, RP11-718B12.5, MDH1B, AC010522.1, CTC-308K20.4, FAM193A, GTF3C3, GAPDHP62, MTND3P1, OR52U1P, GS1-124K5.10, RBM23, TENT4B, MTND4P23, RP1-37M3.8, BLTP3B, DCAF17, CCT6A2P, NDUFB5P1, CEP135, ZNF182, ASB14, TATDN3, RP11-383J24.2, STMN4,
RPS20P15, AL590762.11, SMTNL1, RP11-428L21.2, AKAP9, AL596220.1, WDR41, RPL23AP35, FAM181B, RP11-368M16.3, RP11-420K14.3, RP11-712B9.6, RP1-27O5.3, DNAI3, MAPK6P3, AL132640.1, RP11-792A8.3, AGGF1P8, ATP6V0A2, PLSCR2, GID4, CLN6, RP11-15P13.1, AL355480.2, RGS17P1,
RP11-96O20.4, ZFP2, ERBIN, KDM6A, RP11-114G11.3, CLEC4C, GPR25, FAM197Y6, MYL7, MKRN2, AL356289.1, CBX1, GP1BA, RP11-1109M24.14, TRAV12-2, CRYGS, ZNF721, CTHRC1P1, ICE2, PIK3C3, RP11-46H11.2, TRAJ8, CH17-60O17.11, IGHVII-44-2D, RP11-545M17.2,
FAM228A, RP1-272E8.1, GDPD4, CTD-3116E22.6, CRLF3, MAGEA10, RP11-29H23.5, HNRNPA1P3, SRSF12, CTD-2349B8.1, ECT2L, PABPC1P3, INTS2, CBFA2T2, ZG16, PABPC1L2A, RP3-391O22.3, MEGF11, CWF19L2, PCM1, IL1A, TRIM4, WDR53, RPL12P18, MATR3,
RP5-837O21.2, ZCCHC7, HIVEP2, RP11-322D14.1, PAIP1P1, FAN1, TRAV26-1, UBQLN1, SLC60A1, SDAD1, SINHCAFP1, RP11-77K12.7, CTC-359D24.3, OFCC1, PDS5A, TRAV5, AC005752.10, THAP6, ASLP1, MED23, PRP4K, RP11-267N12.2, RUBCN, NSRP1P1, RP11-406H23.5
